Organism: Homo sapiens
Source: miEAA, GO Annotations mature

microRNAs (1):
hsa-miR-92b-3p

microRNA set: negative regulation of integrin-mediated signaling pathway (GO:2001045)
